Tas1r3
Mus musculus, miEAA, miRTarBase mature

microRNAs (16):
mmu-miR-466o-3p, mmu-miR-466b-3p, mmu-miR-466a-3p, mmu-miR-466m-3p, mmu-miR-466f-3p, mmu-miR-467g, mmu-miR-362-3p, mmu-miR-297b-3p, mmu-miR-466n-3p, mmu-miR-466c-3p, mmu-miR-466i-3p, mmu-miR-466p-3p, mmu-miR-329-3p, mmu-miR-1b-5p, mmu-miR-466e-3p, mmu-miR-466d-3p
